# MEMO1

Organism: Homo sapiens
Source: miEAA, miRTarBase mature

microRNAs (23):
- hsa-miR-129-5p
- hsa-miR-143-5p
- hsa-miR-2115-5p
- hsa-miR-324-5p
- hsa-miR-3609
- hsa-miR-3649
- hsa-miR-3665
- hsa-miR-3929
- hsa-miR-3944-5p
- hsa-miR-4442
- hsa-miR-4477a
- hsa-miR-4478
- hsa-miR-4505
- hsa-miR-4642
- hsa-miR-4712-3p
- hsa-miR-4797-5p
- hsa-miR-548ah-5p
- hsa-miR-5787
- hsa-miR-580-3p
- hsa-miR-645
- hsa-miR-657
- hsa-miR-6815-5p
- hsa-miR-6865-5p
